regulation of protein import into nucleus
Bos taurus, Gene Ontology annotations

Any process that modulates the frequency, rate or extent of movement of proteins from the cytoplasm to the nucleus.

Identifier: GO:0042306
Synonyms: regulation of protein import into cell nucleus; regulation of protein transport from cytoplasm to nucleus; regulation of protein-nucleus import
Parent terms: is a regulation of intracellular protein transport; is a regulation of nucleocytoplasmic transport; is a regulation of protein localization to nucleus
Regulates: regulates protein import into nucleus
Child terms with annotated genes: positive regulation of protein import into nucleus (23); negative regulation of protein import into nucleus (7)
Aspect: biological process
Evidence codes: ISS sequence or structural similarity

Genes annotated directly (1):
- TGFB1 (transforming growth factor beta 1): involved in, ISS

Further genes annotated to more specific terms (29):
AKT1, APOD, BAG3, CABP1, CDH1, CHP1, CHP2, ECT2, EFCAB7, EP300, FERMT1, HCLS1, HDAC3, JUP, LEP, PIK3R1, PIK3R2, PRKCD, PRKD1, PTPN22, RAB23, RBM22, TARDBP, TPR, TRIM28,
UFM1, YWHAB, ZC3H12A, ZPR1
